Gene list: Horsepox virus HSPV020e (ankyrin repeats)
Species: Homo sapiens
Database: Enrichr library Virus-Host PPI P-HIPSTer 2020
Set type: human proteins that interact, or are predicted to interact, with a virus or viral protein
Resource: http://phipster.org/

Genes (364):
NFKBIE, ANKRD37, PLK3, POTEJ, AURKA, CASP5, ANKRD28, CASP4, PPP1CC, UBC, CDK16, ACAP2, ANKRD22, PSKH1, GRK2, TONSL, CASP10, MYO16, AGAP5, KANK4, NFKBIA, POTEC, ANKFN1, ASB2, EHMT1,
EGFR, FEM1C, ILK, STAT3, ABTB2, ANKRD17, CASP9, RELB, GRK5, ERF, CDK9, CDKN2A, ANKRD9, BCORL1, PPP1R13B, CDK15, CTNNB1, TNKS, ERBB3, ANKRD20A2P, ASB9, PRKACB, A8MQB9, ANKRD13C, HACE1,
RELA, OSBPL1A, TUBA4A, ANKRD50, ACAP3, ASB13, ANKRD36B, ASB16, ANKRD66, ASB6, PRKAA1, ANKRD52, ELK3, TUBB2A, STAT1, NOTCH1, MELK, ANKRD13B, PRKACG, ANKEF1, ANKRD34A, CASKIN1, ACBD6, TANC1, EZR,
TP53BP2, ANKRD26P1, POTEG, ANKRD39, ANKRD20A1, BANK1, LRRK1, ANKRD30A, NUDT12, ANKRD34B, ANKRD61, ANKRD55, CDKN2D, DAPK3, CASP1, ANKRD1, NUAK1, SHANK3, ANKRD33B, ANKRD31, DCLK1, ANKRD16, DYRK3, AURKC, CALM1,
ETV1, NFKB2, PPP1R12B, PRKCD, ANKHD1, Q5T2P9, ANKZF1, RPS3, MSN, ESPN, ANKAR, ANKK1, POTEI, ANKRD20A8P, ANKRD36, ANKRD60, ANKRD11, NOTCH3, TRPC5, CILK1, PPP1R12C, PPP1R13L, MPHOSPH8, ANKS3, ANKLE2,
BCOR, ANK2, POTEM, ANKRD46, FEM1A, ZDHHC13, PNCK, CDK2, ANKIB1, ASB4, MAP2K5, PRKG1, ASZ1, ANKRD49, CASP8, ANKRD6, CLK2, PPP1R16A, NFKB1, PSMD10, USH1G, SIK3, DGKZ, ANKRD18A, PPP1CA,
POTED, CLK1, SRC, ASB7, MIB1, CSNK1E, ERBB2, TUBB4A, TUBB2B, ABTB3, CDK11B, ANKS1A, CSNK1D, ANKDD1A, RBPJ, ASB12, ANKRD53, TRPC1, PRICKLE1, ETS2, ZDHHC17, FEM1B, OSTF1, ASB10, ANK3,
CDKN2B, POTEE, NFKBID, EHF, AGAP3, DAPK1, ASB5, ANKRD19P, ASB1, CDK20, MAPK14, GABPB1, PLK1, ASB14, POTEF, INVS, SMAD3, ANKRD40, HIPK4, ACAP1, ANKRD42, ASAP2, TUBB6, PLK2, UACA,
ANKRD33, PRICKLE2, IBTK, MAPK3, LRRK2, BAG3, VARS1, ANKRD24, RPS6KC1, ASAP3, CTTNBP2, ANK1, CASP2, ANKRD23, SLF1, TUBB3, ASPG, ANKRD44, DGKI, ANKRD34C, PPP1CB, ANKRD65, ANKS6, TUBB, ASB11,
REL, ANKRD13A, PDPK2P, GLS, AGAP1, ANKRD63, ETS1, POTEB, GLS2, PHKG1, MTPN, KANK2, STK25, TRPC6, ABTB1, A8MYG8, NOTCH4, MIB2, TEX14, TRPV6, TRIB3, PRKCI, GIT2, GPANK1, GRB2,
NFKBIB, POTEA, AGAP11, ANKRD2, AKT1, TNKS2, ANKRD18B, SNCAIP, CLPB, CDK5, AGAP7P, GRK1, TUBB4B, CLK4, SOWAHD, RAI14, DCLK3, CAMTA2, ANKRD26, SOWAHC, EHMT2, ANKMY2, POTEH, TUBB8, HECTD1,
DZANK1, ETV5, TRPV5, BRCA1, KANK3, ANKMY1, TRPA1, ASB15, KIDINS220, CLIP4, ANKRD36C, Q5SRD3, CDK6, RNASEL, ANKRA2, PPP1R27, PLA2G6, ASB8, PEX10, ANKRD27, TP53, ASB3, ANKRD35, ANKRD7, ANKRD20A5P,
ANKLE1, CASP14, CDKL1, ERBB4, PRKG2, TRANK1, TNNI3K, CDKN2C, TUBA1A, RIPK4, ANKRD30BL, ANKS4B, AGAP2, CSNK1A1, ANKFY1, NOTCH2, ANKRD20A3P, EP300, STKLD1, ANKRD10, CASP3, ANKRD30B, CAMTA1, PPP1R16B, DYRK2,
GABPB2, CASP7, CCDC144A, KANK1, ANKRD20A4P, PPP1R12A, TRIM28, POTEB2, MAPK8, ANKDD1B, ANKRD54, TP73, PPP2CA, DYRK1A, ESPNL, BARD1, FANK1, PRKACA, AGAP4, SHANK1, BCL3, PXN, PRKCA, MAPK1, ASAP1,
CLIP3, ARRB2, TUBA1C, ANKRD29, CASKIN2, NRARP, TRPC4, ANKRD62, NLK, TANC2, GSK3B, ASB18, STK17B, MAP4K1
